epidermolysis bullosa
Xenopus laevis, Alliance of Genome Resources disease annotations

A vesiculobullous skin disease that is characterized by formation of blisters with only minor skin trauma, which can cause widespread wounds, dehydration, electrolyte abnormalities, and severe infection, frequently develops_from mutations in connective tissue elements, including genes encoding keratin, collagen, and laminin.

Identifier: DOID:2730
Synonyms: acantholysis bullosa
Parent terms: is a vesiculobullous skin disease; is a Skin Abnormalities; is a Genetic Skin Diseases
Child terms with annotated genes: Kindler syndrome (2); junctional epidermolysis bullosa (11); epidermolysis bullosa simplex (13); epidermolysis bullosa dystrophica (4)
Evidence codes: IEA electronic annotation

Associated genes (2):
- dsp.L (desmoplakin L homeolog): implicated via orthology, IEA based on DSP (Hsa)
- dsp.S (desmoplakin S homeolog): implicated via orthology, IEA based on DSP (Hsa)

Further genes annotated to more specific terms (30):
mmp1.L lamc2.L mmp9.2.L itga3.S mmp1.S col17a1.L exph5.S itgb4.S klhl24.S fermt1.S cd151.S itgb4.L dst.S klhl24.L plec.L cd151.L col7a1.L lama3.L plec.S mmp9.S mmp9.2.S itga6.L col17a1.S dst.L col7a1.S
itga3.L fermt1.L exph5.L itga6.S lamb3.S
